Organism: Homo sapiens
Source: miEAA, miRWalk GO mature

microRNAs (6):
- hsa-miR-615-3p
- hsa-miR-128-3p
- hsa-miR-335-5p
- hsa-miR-342-3p
- hsa-miR-148b-3p
- hsa-miR-124-3p

microRNA set: GO0060285 ciliary cell motility
